Curated Gene Ontology annotations of one organism
Evidence codes: IDA direct assay

extracellular region (cellular component, GO:0005576)
- P84700 (Conophan gld-V): located in, IDA PMID:15853325

Organism: Conus gladiator
